Organism: Xenopus laevis
Source: Alliance of Genome Resources disease annotations
Evidence codes: IEA electronic annotation

Associated genes (2):
- atp2b1.L (ATPase, Ca++ transporting, plasma membrane 1 L homeolog): implicated via orthology, IEA based on ATP2B1 (Hsa)
- atp2b1.S (ATPase, Ca++ transporting, plasma membrane 1 S homeolog): implicated via orthology, IEA based on ATP2B1 (Hsa)

Disease: autosomal dominant intellectual developmental disorder 66
An autosomal dominant intellectual developmental disorder characterized by global developmental delay with mildly to moderately impaired intellectual development and mild speech delay that has material basis in heterozygous mutation in the ATP2B1 gene on chromosome 12q21.
Identifier: DOID:0061039
Synonyms: ATP2B1-RELATED DISORDER; autosomal dominant mental retardation 66; MRD66
Parent terms: is a autosomal dominant intellectual developmental disorder
